Organism: Arabidopsis thaliana
Source: Gene Ontology annotations
Aspect: biological process
Evidence codes: IEA electronic annotation

Genes annotated directly (2):
- AT3G01450 (ARM repeat superfamily protein): involved in, IEA
- CLASP (CLIP-associated protein): involved in, IEA

Further genes annotated to more specific terms (31):
- AFH1 (formin homology 1)
- AT2G34150 (SCAR family protein)
- AT2G43800 (Actin-binding FH2 (formin homology 2) family protein)
- AT5G17410 (Spc97 / Spc98 family of spindle pole body (SBP) component)
- AT5G65274 (ARP2/3 complex 16 kDa subunit (p16-Arc))
- BRK1 (BRICK1)
- CPA (Subunits of heterodimeric actin filament capping protein Capz superfamily)
- CPB (Subunits of heterodimeric actin filament capping protein Capz superfamily)
- CRK
- FH19 (Actin-binding FH2 (formin homology 2) family protein)
- MAP18 (microtubule-associated protein 18)
- MAP65-1 (microtubule-associated proteins 65-1)
- NEDD1 (Transducin/WD40 repeat-like superfamily protein)
- PCAP1 (plasma-membrane associated cation-binding protein 1)
- PIR121 (transcription activator)
- RIC3 (ROP-interactive CRIB motif-containing protein 3)
- RIC4 (ROP-interactive CRIB motif-containing protein 4)
- ROP1 (RHO-related protein from plants 1)
- SCAR2 (SCAR homolog 2)
- SCAR4 (SCAR family protein 4)
- SPC98 (spindle pole body component 98)
- SPK1 (guanyl-nucleotide exchange factors;GTPase binding;GTP binding protein)
- TCTP (translationally controlled tumor protein)
- VAB1 (ATPase, V1 complex, subunit B protein)
- VAB2 (ATPase, V1 complex, subunit B protein)
- VAB3 (ATPase, V1 complex, subunit B protein)
- VLN1 (villin-like 1)
- VLN4 (villin 4)
- VLN5 (actin filament bundling protein P-115-ABP protein)
- WAVE2 (SCAR family protein)
- WAVE5 (SCAR family protein)

GO term: regulation of supramolecular fiber organization
Any process that modulates the frequency, rate or extent of supramolecular fiber organization.
Identifier: GO:1902903
Parent terms: is a regulation of cellular component organization
Regulates: regulates supramolecular fiber organization
Child terms with annotated genes: regulation of microtubule polymerization (6); regulation of microtubule depolymerization (3); regulation of actin filament organization (24); negative regulation of supramolecular fiber organization (14); positive regulation of supramolecular fiber organization (10)
